Gene list: GOBP_REGULATION_OF_T_CELL_RECEPTOR_SIGNALING_PATHWAY
Species: Mus musculus
Database: MSigDB 2026.2.Mm, GO biological process
Description: regulation of T cell receptor signaling pathway
Exact source: GO:0050856

Members (68):
Ada Bcl10 Btn2a2 Btnl2 Btrc Card11 Cbl Cblb Ccr7 Cd160 Cd226 Cd274 Cd28 Cd300a Cd80 Cd81 Cd86 Ceacam1 Csk Ctla4 Cyld Dgkz Dusp22 Dusp3 Elf1
Ezr Fcer1g Fgl1 Fyn Ikbkg Itpripl1 Kcnn4 Lag3 Laptm5 Lck Lgals3 Lipa Malt1 Nck1 Nectin2 Pawr Pdcd1 Pdcd1lg2 Phpt1 Prkd2 Prnp Ptpn11 Ptpn2 Ptpn22 Ptpn6
Ptprc Ptprj Pvrig Rab29 Rc3h1 Rela Rps3 Sh2d1a Sla2 Taok3 Tespa1 Thy1 Trat1 Ubash3a Ubr2 Usp12 Usp46 Usp9x
